Organism: Homo sapiens
Source: Gene Ontology annotations
Aspect: molecular function
Evidence codes: EXP inferred from experiment; IEA electronic annotation

Genes annotated directly (2):
- ALOX15B: enables, IEA
- ALOX5: enables, EXP PMID:23246375; IEA

GO term: arachidonate 8(S)-lipoxygenase activity
Catalysis of the reaction: arachidonate + O2 = (5Z,8S,9E,11Z,14Z)-8-hydroperoxyicosa-5,9,11,14-tetraenoate.
Identifier: GO:0036403
Parent terms: is a oxidoreductase activity, acting on single donors with incorporation of molecular oxygen, incorporation of two atoms of oxygen
